Disease: aniridia
Species: Danio rerio
Database: Alliance of Genome Resources disease annotations
Description: An iris disease that is characterized by a complete or partial absence of the colored part of the eye.
Identifier: DOID:12271
Synonyms: absent iris; AN; aplasia of iris; congenital aniridia; irideremia; isolated aniridia
Parent terms: is a iris disease; is a Hereditary Eye Diseases; is a Eye Abnormalities
Child terms with annotated genes: aniridia 1 (2); Gillespie syndrome (2); WAGR syndrome (2)
Evidence codes: IEA electronic annotation

Associated genes (4):
- pax6b (paired box 6b): implicated via orthology, IEA based on PAX6 (Hsa)
- trim44 (TRIM family member 44): implicated via orthology, IEA based on TRIM44 (Hsa)
- elp4 (elongator acetyltransferase complex subunit 4): implicated via orthology, IEA based on ELP4 (Hsa)
- pax6a (paired box 6a): implicated via orthology, IEA based on PAX6 (Hsa)

Further genes annotated to more specific terms (2):
- itpr1a (inositol 1,4,5-trisphosphate receptor, type 1a)
- itpr1b (inositol 1,4,5-trisphosphate receptor, type 1b)
